Organism: Homo sapiens
Source: Enrichr library GeDiPNet 2023
Set type: genes associated with a disease
Resource: http://gedipnet.bicnirrh.res.in/

Genes (27):
- ANTXR1 (ANTXR cell adhesion molecule 1)
- FLT4 (fms related receptor tyrosine kinase 4)
- ARL6IP6 (ARF like GTPase 6 interacting protein 6)
- FGFR1 (fibroblast growth factor receptor 1)
- VHL (von Hippel-Lindau tumor suppressor)
- KRAS (KRas proto-oncogene, GTPase)
- PTPN11 (protein tyrosine phosphatase non-receptor type 11)
- TBC1D24 (TBC1 domain family member 24)
- DVL1 (dishevelled segment polarity protein 1)
- ARID1B (AT-rich interaction domain 1B)
- DVL3 (dishevelled segment polarity protein 3)
- PUF60 (poly(U) binding splicing factor 60)
- ASXL2 (ASXL transcriptional regulator 2)
- CREBBP (CREB binding lysine acetyltransferase)
- EP300 (EP300 lysine acetyltransferase)
- AKT1 (AKT serine/threonine kinase 1)
- WNT5A (Wnt family member 5A)
- SEC23A (SEC23 homolog A, COPII component)
- KDR (kinase insert domain receptor)
- SRD5A3 (steroid 5 alpha-reductase 3)
- FZD2 (frizzled class receptor 2)
- PTEN (phosphatase and tensin homolog)
- GNAQ (G protein subunit alpha q)
- AKT3 (AKT serine/threonine kinase 3)
- DIS3L2 (DIS3 like 3'-5' exoribonuclease 2)
- RASA1 (RAS p21 protein activator 1)
- ATP6V1A (ATPase H+ transporting V1 subunit A)

Set: Strawberry Nevus Of Skin
